Set: GOBP_NEGATIVE_REGULATION_OF_PROTEIN_METABOLIC_PROCESS
Species: Homo sapiens
Database: MSigDB 2026.2.Hs, GO biological process
Description: negative regulation of protein metabolic process
Exact source: GO:0051248

Members (615):
ABCA7, ABL1, ACO1, ACOT8, ACP4, ADAM10, ADARB1, ADGRB1, ADIPOQ, AGAP2, AGO1, AGO2, AGO3, AGO4, AGT, AIDA, AJUBA, AKT1, AKT1S1, ALAD, ALKBH3, ANG, ANXA2, APC, APCS,
APOD, APOE, APP, AQP11, ARHGAP5-AS1, ATF4, ATG14, ATP13A2, ATRAID, AZIN1, AZIN2, BACE2, BAG2, BAG5, BAG6, BEX1, BEX2, BEX3, BEX4, BIN1, BTG2, C8orf88, C9orf72, CACTIN, CADM4,
CALR, CAMLG, CAPN3, CAPRIN1, CAV1, CBX4, CCAR2, CD300A, CD84, CDK1, CDK5, CDK5RAP1, CDK5RAP3, CDKN1A, CDKN2A, CDYL, CEACAM1, CELF1, CELF4, CEP43, CEP63, CEP78, CEP85, CHAC1, CHMP6,
CHP1, CHRNA7, CIB1, CIRBP, CLN3, CLN8, CLU, CNKSR3, CNOT1, CNOT10, COPS9, CORO1C, CPEB1, CPEB2, CPEB3, CPEB4, CR1, CRB2, CRTAP, CRY1, CRYAB, CSNK2A1, CSNK2A2, CSNK2B, CST3,
CST4, CSTA, CSTB, CTNNB1, CTSA, CTSZ, CYFIP1, CYP51A1, DAB2IP, DAP, DAPK1, DAPK3, DAPL1, DBNDD2, DCUN1D3, DDRGK1, DDX3X, DDX6, DEFB114, DEPTOR, DHFR, DHFRP1, DHX36, DMTN, DMWD,
DNAJA1, DNAJB2, DNAJC1, DNAJC3, DTX3L, DUSP7, ECM1, EDN1, EDNRB, EGFR, EIF2AK1, EIF2AK2, EIF2AK3, EIF2AK4, EIF2S1, EIF3E, EIF3H, EIF4A3, EIF4E, EIF4E2, EIF4EBP1, EIF4EBP2, EIF4EBP3, EIF4ENIF1, EIF4G1,
EIF6, ENC1, EPHA4, EPPIN, EPRS1, ERRFI1, F2, F8A1, F8A2, F8A3, FAM20B, FBLN1, FBXO32, FBXO5, FETUB, FGA, FHIT, FKBP8, FLCN, FLNA, FLOT2, FMN2, FMR1, FRY, FSCB,
FURIN, FXR1, FXYD1, GABARAPL2, GADD45A, GAPDH, GAS1, GDPD5, GGA3, GIGYF1, GIGYF2, GIPC1, GNL3L, GPRC5A, GPS2, GRB7, GSKIP, GTPBP4, GZMB, HABP4, HAP1, HBEGF, HDAC6, HDAC8, HELZ,
HFE, HHATL, HHEX, HIPK2, HIPK3, HMGCR, HSP90AB1, HSPA1A, HSPA1B, HSPG2, HTATIP2, IAPP, IBTK, IDE, IFRD2, IFT54, IGF1, IGF2BP1, IGF2BP2, IGF2BP3, IGFBP3, IGFBP5, IL10, IL2RG, IL7,
IL7R, ILF3, INCA1, INHBB, INPP5E, INS, INSM1, IRAK3, IREB2, ISG15, ITGAV, ITGB1BP1, ITGB3, ITM2A, ITM2B, ITM2C, IVNS1ABP, JAK3, KAT2A, KAT2B, KLF15, KLHL31, KLHL40, KNG1, LAMP3,
LAPTM4B, LARP1, LATS1, LATS2, LDLR, LILRB2, LIMD1, LIN28A, LRRK2, LSM14A, LYN, MAD2L1, MAD2L2, MAGEA2, MAGEA2B, MAGEA3, MALSU1, MAP1A, MAP3K20, MAPK8IP1, MARCHF6-DT, MARCHF7, MDM2, MDM4, MESD,
MEST, MGAT3, MGAT4D, MINAR1, MIR1-1, MIR100, MIR101-1, MIR103A1, MIR106A, MIR106B, MIR107, MIR10B, MIR125A, MIR125B1, MIR126, MIR1271, MIR128-1, MIR132, MIR133B, MIR134, MIR135B, MIR138-1, MIR141, MIR144, MIR145,
MIR146A, MIR147A, MIR148A, MIR148B, MIR152, MIR153-1, MIR15A, MIR15B, MIR16-1, MIR17, MIR181A2, MIR181B1, MIR181C, MIR181D, MIR182, MIR186, MIR199A1, MIR19B1, MIR200B, MIR200C, MIR204, MIR205, MIR208A, MIR20A, MIR21,
MIR210, MIR212, MIR214, MIR218-1, MIR221, MIR24-1, MIR26B, MIR27A, MIR27B, MIR28, MIR298, MIR299, MIR29A, MIR29B1, MIR29C, MIR31, MIR323A, MIR339, MIR345, MIR346, MIR361, MIR365A, MIR378A, MIR379, MIR448,
MIR455, MIR483, MIR495, MIR499A, MIR503, MIR520B, MIR520C, MIR520E, MIR590, MIR6086, MIR644A, MIR659, MIR874, MIR877, MIR9-1, MIR92A1, MIR939, MIR96, MIR98, MIRLET7A1, MIRLET7I, MMP2, MRPL13, MYCNOS, N4BP1,
NANOS1, NANOS2, NANOS3, NELL1, NIBAN1, NLRP2B, NLRP7, NMNAT2, NOLC1, NOP53, NOS2, NPPA, NQO1, NR1H3, NTRK2, NUCLEOLIN, NXN, OGT, OPHN1, OTUD6B, P3H1, PAIP2, PAIP2B, PANO1, PAQR3,
PARD3, PARK7, PARP10, PARP14, PARP16, PATL1, PATL2, PCIF1, PCSK5, PDCD4, PDCL3, PER2, PFDN1, PFDN2, PFDN4, PFDN5, PFDN6, PHB1, PHF20L1, PIAS3, PIBF1, PIN1, PINX1, PKIA, PLAA,
PLAT, PLAU, PML, PPIA, PPM1E, PPP1R15B, PRG3, PRKCA, PRKCE, PRKCG, PRKCH, PRKDC, PRMT3, PRMT6, PRNP, PRR5L, PSEN1, PSME3IP1, PSMF1, PTEN, PTK6, PTPN1, PTPN13, PTPN2, PTPN22,
PTPN3, PTPRC, PTPRJ, PTX3, PURA, PURB, PUS7, PYCARD, QKI, QRICH2, RACK1, RARA, RASSF2, RB1, RBM24, RBM4, RELA, RGP1, RGS14, RGS2, RIC1, RIDA, RILP, RNF139, ROCK1,
RPL11, RPL13A, RPL23, RPL5, RPS3, RPS7, RTN1, RTN2, RTN3, RTN4, RTRAF, RYBP, SAMD4A, SAMD4B, SAMSN1, SCRIB, SENP2, SERBP1, SERPINB1, SERPINB12, SERPINB13, SERPINB8, SERPINE1, SERPINE2, SERPINF2,
SESN2, SF3B3, SFN, SFRP1, SFRP2, SGTA, SH3RF2, SHFL, SHMT1, SIRT1, SIRT2, SIRT7, SLC2A10, SLIT2, SMAD3, SMAD4, SNCA, SNRNP70, SNX12, SNX3, SNX6, SOCS4, SOCS5, SORL1, SPINK14,
SPINK6, SPINK7, SPINK9, SPOCK3, SPOPL, SPRY2, SQSTM1, SRCIN1, SRP9, STK33, STK38, STYX, SVBP, SVIP, SYNCRIP, TAF1, TAF7, TAF9, TARBP2, TARDBP, TFAP4, THBS1, THY1, TIA1, TIMP1,
TIMP2, TIMP3, TIMP4, TLK2, TM4SF20, TMEM98, TNFAIP3, TNRC6A, TNRC6B, TNRC6C, TOB1, TPPP, TPR, TREM2, TRIM21, TRIM39, TRIM40, TRIM44, TRIM71, TSG101, TSPO, TTC36, TYMS, U2AF2, UBXN1,
UBXN2A, UCHL5, UFL1, UFSP2, UNK, USP14, USP17L2, USP25, USP26, USP38, USP4, USP44, USP5, USP7, USP8, USP9X, VBP1, VPS25, VPS28, VPS35, VTN, WAC, WDR20, WNK1, WT1,
WTIP, XRN1, YBX1, YWHAG, ZAR1, ZAR1L, ZBED3, ZC3H12A, ZFP36, ZFP36L1, ZFP36L2, ZFYVE28, ZGPAT, ZNF540, ZNF598
